Regulator: ING2 (inhibitor of growth family member 2)
Species: Homo sapiens
Database: RegNetwork

Targets (8):
- BCL2 (BCL2 apoptosis regulator)
- EP300 (EP300 lysine acetyltransferase)
- H4C16 (H4 histone 16)
- MMP13 (matrix metallopeptidase 13)
- SMAD1 (SMAD family member 1)
- SMURF1 (SMAD specific E3 ubiquitin protein ligase 1)
- SMURF2 (SMAD specific E3 ubiquitin protein ligase 2)
- TMEM71 (transmembrane protein 71)
